# cellular response to dsRNA

Organism: Homo sapiens
Source: miEAA, miRPathDB GO Biological process mature

microRNAs (5):
- hsa-let-7a-5p
- hsa-let-7b-5p
- hsa-miR-1-3p
- hsa-miR-199a-5p
- hsa-miR-9-3p
